# Yaba monkey tumor virus RNA polymerase

Organism: Homo sapiens
Source: Enrichr library Virus-Host PPI P-HIPSTer 2020
Set type: human proteins that interact, or are predicted to interact, with a virus or viral protein
Resource: http://phipster.org/

Genes (37):
NPM1, YWHAH, POLR2C, VARS1, PPARA, RARA, ATM, YWHAZ, CDK2, POLR2J2, BAG3, HDAC1, DAXX, PSMD1, YWHAE, FN1, POLR3B, CUL3, YWHAG, RAD23B, UBD, UBC, YWHAB, YWHAQ, STAT1,
POLR1C, APP, SFN, RXRA, MSN, POLR2J, CSNK2A1, STAT3, EZR, POLR2B, EP300, ESR1
